regulation of B cell activation
Homo sapiens, miEAA, miRPathDB GO Biological process mature

microRNAs (16):
hsa-miR-127-3p, hsa-miR-145-5p, hsa-miR-146a-5p, hsa-miR-155-5p, hsa-miR-181a-5p, hsa-miR-181c-5p, hsa-miR-184, hsa-miR-187-3p, hsa-miR-21-5p, hsa-miR-223-3p, hsa-miR-27a-5p, hsa-miR-451a, hsa-miR-503-3p, hsa-miR-572, hsa-miR-582-5p, hsa-miR-95-3p
